Organism: Mus musculus
Source: miEAA, miRTarBase mature

microRNAs (7):
mmu-miR-129-5p, mmu-miR-466f-3p, mmu-miR-466q, mmu-miR-467f, mmu-miR-654-5p, mmu-miR-669c-3p, mmu-miR-7078-3p

microRNA set: Fkbp6
